positive regulation of glycolytic process through fructose-6-phosphate (GO:1904540)
Mus musculus, miEAA, GO Annotations indirect mature

microRNAs (2):
mmu-miR-125a-5p mmu-miR-301b-3p
